Organism: Homo sapiens
Source: GenCC gene-disease validity submissions

Genes (1):
- CNTNAP2 (contactin associated protein 2): moderate (autosomal recessive, Ambry Genetics); definitive (autosomal recessive, Illumina) PMID:16571880 PMID:17646849; strong (autosomal recessive, Labcorp Genetics (formerly Invitae)) PMID:19896112 PMID:21827697; supportive (autosomal recessive, Orphanet) PMID:16571880; 1 more

Disease: cortical dysplasia-focal epilepsy syndrome
Identifier: MONDO:0012400
